Organism: Homo sapiens
Source: Harmonizome dataset PhosphoSitePlus Substrates of Kinases
Set type: kinase
Association: substrate-kinase associations from low-throughput or high-throughput phosphoproteomics data
Measurement: association by data aggregation

Genes (17):
- RELA (RELA proto-oncogene, NF-kB subunit)
- MDM2 (MDM2 proto-oncogene)
- BAD (BCL2 associated agonist of cell death)
- NKX3-1 (NK3 homeobox 1)
- ABCG2 (ATP binding cassette subfamily G member 2 (JR blood group))
- MYC (MYC proto-oncogene, bHLH transcription factor)
- SKP2 (S-phase kinase associated protein 2)
- CXCR4 (C-X-C motif chemokine receptor 4)
- CDKN1B (cyclin dependent kinase inhibitor 1B)
- RUNX3 (RUNX family transcription factor 3)
- MAP3K5 (mitogen-activated protein kinase kinase kinase 5)
- CDKN1A (cyclin dependent kinase inhibitor 1A)
- FOXO3 (forkhead box O3)
- MARK3 (microtubule affinity regulating kinase 3)
- H3C1 (H3 clustered histone 1)
- AR (androgen receptor)
- POU5F1 (POU class 5 homeobox 1)

Gene set: PIM1
Pim-1 proto-oncogene, serine/threonine kinase. The protein encoded by this gene belongs to the Ser/Thr protein kinase family, and PIM subfamily. This gene is expressed primarily in B-lymphoid and myeloid cell lines, and is overexpressed in hematopoietic malignancies and in prostate cancer. It plays a role in signal transduction in blood cells, contributing to both cell proliferation and survival, and thus provides a selective advantage in tumorigenesis. Both the human and orthologous mouse genes have been reported to encode two isoforms (with preferential cellular localization) resulting from the use of alternative in-frame translation initiation codons, the upstream non-AUG (CUG) and downstream AUG codons (PMIDs:16186805, 1825810).[provided by RefSeq, Aug 2011] (NCBI Entrez Gene Database, 5292)
Link: http://www.ncbi.nlm.nih.gov/gene/5292
